acylglycerol homeostasis (GO:0055090)
Drosophila melanogaster, FlyEnrichr library GO Biological Process 2018

Set type: genes annotated to a Gene Ontology biological process

Genes (29):
- AkhR (Adipokinetic hormone receptor)
- AdipoR (Adiponectin receptor)
- Torsin (torsin)
- Lnk (Lnk)
- Fatp1 (Fatty acid transport protein 1)
- mag (magro)
- wrd (well-rounded)
- Hr96 (Hormone receptor-like in 96)
- iPLA2-VIA (calcium-independent phospholipase A2 VIA)
- InR (Insulin-like receptor)
- Ppat-Dpck (Bifunctional Phosphopantetheine adenylyltransferase - Dephospho-CoA kinase)
- bmm (brummer)
- Mondo (mondo)
- NLaz (Neural Lazarillo)
- Ppcs (Phosphopantothenoylcysteine synthetase)
- hep (hemipterous)
- hppy (happyhour)
- Gnmt (Glycine N-methyltransferase)
- Ilp2 (Insulin-like peptide 2)
- Dark (Death-associated APAF1-related killer)
- CYLD (Cylindromatosis)
- Desat1 (Desaturase 1)
- CPT2 (Carnitine palmitoyltransferase 2)
- PK1-R (Pyrokinin 1 receptor)
- cue (cueball)
- Lst (Limostatin)
- hll (heimdall)
- fbl (fumble)
- ktub (king tubby)
